# breast lobular carcinoma

Organism: Homo sapiens
Source: Rat Genome Database disease ontology annotations
Evidence codes: EXP inferred from experiment; IAGP association of genotype and phenotype; ISO sequence orthology

A breast carcinoma that derives from breast lobules (milk glands).

Genes annotated directly (7):
- AGTR1 (angiotensin II receptor type 1): ISO from CTD PMID:8389152
- AGTR2 (angiotensin II receptor type 2): EXP from CTD PMID:8389152
- CDH1 (cadherin 1): EXP from CTD PMID:17660459; IAGP from ClinVar PMID:15235021
- MYH9 (myosin heavy chain 9): EXP from CTD PMID:28650484
- PPP1R12B (protein phosphatase 1 regulatory subunit 12B): EXP from CTD PMID:28650484
- STAT5A (signal transducer and activator of transcription 5A): EXP from CTD PMID:15609129
- TP53BP2 (tumor protein p53 binding protein 2): EXP from CTD PMID:28650484

Further genes annotated to more specific terms (8):
BRCA2, CCND1, CCND2, CD44, CTNNA1, CTNNB1, ERBB2, FASLG

Identifier: DOID:0050938
Synonyms: lobular carcinoma; lobular carcinoma of breast; lobular carcinoma of the breast; lobular carcinomas
Parent terms: is a adenocarcinoma; is a breast carcinoma; is a Ductal, Lobular, and Medullary Neoplasms
Child terms with annotated genes: invasive lobular carcinoma (10)
